Organism: Homo sapiens
Source: Enrichr library BioPlex 2017
Set type: proteins that physically interact with the named protein or belong to its complex
Resource: http://bioplex.hms.harvard.edu/

Genes (14):
- GRPEL1 (GrpE like 1, mitochondrial)
- CKAP5 (cytoskeleton associated protein 5)
- LRRC36 (leucine rich repeat containing 36)
- FAM167A (family with sequence similarity 167 member A)
- DENND2D (DENN domain containing 2D)
- DNAJC13 (DnaJ heat shock protein family (Hsp40) member C13)
- SLAIN1 (SLAIN family member 1)
- C2orf68 (chromosome 2 open reading frame 68)
- KIAA1191 (KIAA1191)
- DNLZ (DNL-type zinc finger)
- PRCC (proline rich mitotic checkpoint control factor)
- ODAD4 (outer dynein arm docking complex subunit 4)
- MAVS (mitochondrial antiviral signaling protein)
- NHSL2 (NHS like 2)

Gene list: HSPA9
